TMEM231
Homo sapiens, miEAA, miRTarBase mature

microRNAs (17):
hsa-miR-3121-3p hsa-miR-4480 hsa-miR-561-5p hsa-miR-24-2-5p hsa-miR-4279 hsa-miR-6727-3p hsa-miR-4779 hsa-miR-4722-3p hsa-miR-6895-5p hsa-miR-6891-5p hsa-miR-24-1-5p hsa-miR-765 hsa-miR-3173-3p hsa-miR-6747-3p hsa-miR-6830-5p hsa-miR-371b-3p hsa-miR-1976
